Organism: Homo sapiens
Source: ChEA3 tissue library, circulatory
Content: genes co-expressed with the factor in samples of this tissue

Co-expressed genes (300):
GLB1L3, KLRD1, PHC3, HELB, PDE6A, N4BP2L2, BRWD1, GPR155, ASPA, LHFPL5, ZNF506, ARL17B, ZNF37BP, KDM7A, KCNJ13, CCDC30, DLEU1, B4GALNT2, AP000769.1, SERPINA10, ATXN7, INO80D, PTEN, ZBTB44, TET2,
ZNF788P, RP11-386I23.1, PFN1P2, CYB5R4, AGO3, DDHD1, ZNF431, CTD-2311M21.2, WHAMMP3, PTBP2, KMT2C, GOLGA2P5, ZNF891, ZEB2, INTS6, C5AR2, TMEM236, GPR18, SLC30A2, UBN2, PCDHA4, EYS, KANSL1, MDM4, CATSPER2,
ZBTB37, AC092881.1, ATXN3, SERINC5, SMG1, ACSM2B, CD38, RP11-226E21.4, SLC35E3, IKZF2, KIAA0825, HECA, MKLN1, MBD5, POU5F2, ZNF383, RP11-33B1.1, SPATA6L, POU2F1, GPR83, CTD-2554C21.2, HLA-DQA1, SPN, CSF3R, GPRIN3,
RP11-484L7.2, ZNF439, ZNF264, NIBAN3, NKTR, ZNF233, NCKAP1L, SMCHD1, CLEC4E, TIGD1, LRRC37BP1, MAK, MPV17L, IKZF3, TRAPPC3L, TTC39B, CDKL5, KRABD5, RP11-646I6.3, OPRM1, SCAND2P, ZNF546, MAP3K2, ARID1B, TCEANC2,
ZNF529, GADL1, KLF8, SLC35A3, RP11-437B10.1, SMAD2, RP11-307A17.2, AC073333.1, SLC11A1, SUZ12P1, SLC27A5, REL, TUT4, RP11-153M7.3, ANKRD20A19P, CA5B, ZNF445, C2orf81, PIAS2, DGKH, OLA1P3, SHOC1, DELEC1, HELZ, ZNF292,
CROCCP3, C12orf76, USP15, ADCY2, CLEC7A, RP11-157K17.5, ZNF224, GCSAML, ACAP1, NPAP1, ZDHHC15, HYCC2, FBXL20, FAM221A, SRGAP3, CYB5R5, AKR1B15, NHLRC3, PHIP, ZNF440, C4orf36, DMTF1, ACSM2A, PATL2, MYO1F,
CLMN, SSBP2, AP3B2, KIAA2012, UBXN2B, UGT1A1, AAK1, RP11-455G16.1, CCDC125, KANSL1L, MARCHF1, TNRC6B, SAG, C9orf72, POC1B, KIR3DX1, C4BPB, EPPIN, NOTCH2NLA, ALG13, RPAP2, AL023806.1, TTC34, CFL1P1, ZNF347,
NFAT5, NXNL2, SLC71A3P, CCDC88B, ASB4, PGBD2, ERVW-1, ADGRE2, MTO1, DOCK8, TEX9, DMAC2L, TEX35, ZBTB20, RPS6KA5, ATAD2B, MUC20, BMS1P1, CHRM5, RP11-453N18.1, ZNF493, LYST, N4BP2, TC2N, ZFP14,
LRRTM2, NPIPB4, RP11-1023L17.1, ZNF37A, RP11-497H16.7, CREBZF, ZNF562, IGFL4, ITK, CRLF3, FOXO3, KCNV1, ADAM32, GABPB2, ZNF780A, VMP1, MMS22L, NUFIP2, EIF4E3, OMG, CTCFL, IYD, CCDC171, SHPRH, ODF2L,
FGD2, HACE1, N4BP2L1, CCDC7, BLOC1S6, GRK3, SMG1P1, ZNF774, KCNB1, FAM227A, MTRFR, LNPEP, NAIP, GALR1, SYT15, RGMA, MYSM1, ZNF154, ARHGAP15, ZNF141, STK3, ZNF793, RP11-182I10.2, RP3-509L4.3, ZNF382,
SIGLEC10, NPIPB5, RREB1, S100PBP, POLR1HASP, MAF, ARID2, WFDC1, ACSBG1, HOOK3, USF3, STK33, ZNF611, RP11-182I10.1, LPP, DSC2, FAM47E, TPH2, WDFY2, EFCAB6, ZC3H11D, LRCH3, LCN15, SLC35G5, RP11-504P24.3,
ANKRD10, ARIH1, ZNF667, ZNF791, EFCAB13, SFXN2, EFCAB5, RP11-632K20.7, RP11-203I2.2, RPL23AP23, RBM12B, TMC2, DDX50P1, ZNF708, SFT2D2, ZNF8, MCF2L2, RAPGEF6, VNN3P, KYNU, NOPCHAP1, ANKRD36BP2, RP11-568G11.4, SCAF11, PTGR2

Transcription factor: ZBTB25 (zinc finger and BTB domain containing 25)
